NORDEFRIN
Homo sapiens, Probes & Drugs

Targets (5):
- MAPT (microtubule associated protein tau): biochemical pActivity 5.4
- TDP1 (tyrosyl-DNA phosphodiesterase 1): biochemical pActivity 6.3
- LMNA (lamin A/C): biochemical pActivity 5.65
- FFP: biochemical pActivity 4.25
- RECQL (RecQ like helicase): biochemical pActivity 5.6
